Gene set: Lichen Disease
Species: Homo sapiens
Database: Harmonizome dataset DisGeNET Gene-Disease Associations
Link: https://www.disgenet.org/browser/0/1/0/C0023643
Set type: disease
Association: gene-disease associations curated from genetic association studies
Measurement: genetic association by data aggregation from genome-wide association and other genetic association studies

Genes (32):
ACTB, ARAF, FBXW7, GSTK1, XYLT2, CD69, SMAD2, PACC1, TBX4, SLCO6A1, HPGDS, MTOR, CAT, SMAD4, SEPHS1, APCDD1, TRIM21, IL2, MT-CO2, LCN1, PDSS1, IFNG, MED25, SMS, PON1,
CALR, SOD1, PTGS2, SMAD7, BCR, GSR, RAD51
